Organism: Homo sapiens
Source: Enrichr library Rummagene signatures
Set type: gene sets mined from supplementary tables of open-access papers
Resource: https://rummagene.com/

Labelled up (533):
ERICH2, PUSL1, DLGAP5, SGO1, ACKR3, BLVRA, LYRM4, KSR1, EEIG1, LTBP4, GJA5, PSRC1, PRR5L, DUSP9, HSPA12B, ADAM8, TBC1D10C, SLC39A4, SHCBP1, ACTR3B, TK1, SLC43A2, BBLN, UCHL1, INSYN1,
FHIT, TENT4A, THYN1, TMEM132A, CXCR2, BMP6, TROAP, S100A9, AMY1B, NT5C, GDF15, FBXL8, PLTP, SLA, VWA1, KRT5, SLC47A2, PNP, RPL10A, NSD2, CST6, S1PR2, ACOT7, SACK1D, RRAD,
FTCD, CKB, CCL3L1, SAYSD1, UNC13D, COL6A3, SYNPO, ADAMTS2, IGLL1, PDZK1IP1, DTYMK, LGALS9B, TRIP13, XRCC3, LENG9, FOXP4, HCN2, PLP2, SGSM2, PIM2, RHBDF2, COL1A2, TNNI2, TRPV2, FHL3,
HHAT, UPP1, SLC33A2, CDC42BPG, SCN2A, ADA, SYTL2, PF4V1, CCDC71L, PARM1, SPON1, IQCC, CENPW, BCAT2, LRRC8E, CD300C, MUTYH, MYZAP, SCO2, SLC25A38, UNK, SMTNL2, NOTCH3, ECT2, RGS18,
KRT79, SEMA3B, RARRES1, WDR62, S1PR1, ASB6, PMP22, EVI2A, CCL18, RCN3, SPPL2B, SORT1, ZSWIM9, GPR19, AMY2B, CRELD2, PIK3IP1, DHRS13, TLR4, LUM, NCF1, HS3ST1, DEPDC1, CSRP3, THBS2,
SLC25A45, RPL37AP8, RPH3AL, S100A1, TSPYL2, PPP1R26, FAM219A, HPR, RACGAP1, CSF3R, RSAD1, ROBO4, FABP3, KIF2C, FNDC4, CKAP2, PRC1, HSF2BP, NES, SH3KBP1, MSLN, MAZ, CHTF18, USHBP1, PPM1M,
PLK1, SLC25A29, CCHCR1, CCNB1, CRABP1, YPEL1, DDX12P, PIM1, VANGL1, NCKIPSD, TM4SF20, SPC25, PRX, NHSL3, GJA1, DUSP10, CALHM2, HLX, DNAJB5, NOS3, MKI67, FCHO1, FAM3A, KIF4A, SSTR5,
FEN1, MBLAC1, ACTB, FKBPL, SERPINB8, ZNF575, FBLN1, TNFSF12, TCAF2, SMARCD3, PRDX2, DCLRE1B, DAGLB, IGFLR1, SSBP4, CNN1, CFAP141, TNFSF12-TNFSF13, RAD51, TCOF1, SFT2D3, B4GALT4, PARVB, GALE, IL27RA,
TREM2, MYO19, LIPG, GPX2, CDCA2, CDCA4, TACC3, DPYSL3, AMY1C, VWF, IGLL5, CH25H, UCK2, ARMCX6, DENND6B, SPEG, CCNB2, DDX11, SLAMF6, PRICKLE4, RFLNA, TTC36, TMEM131L, FBLN2, RNASE6,
SLC27A1, CDH11, MICALL2, LXN, MFHAS1, GINS2, PROCR, MUSTN1, TREM1, CENPK, ORAI2, ALOX15, JUNB, MAP3K8, H1-6, TLE3, SLC27A4, KIFC1, PLA2G2A, FANCC, CHRNB1, RPL37A, TNFSF14, PSMC3IP, UBE2S,
CCL4L2, CDKN2C, FAM209A, HLA-DQB1, URB2, SLC66A3, S100A8, SLC2A3, PLPPR2, LGALS9, TIMP1, PF4, CSTB, CSGALNACT1, AMY1A, ANXA8, AMY2A, ARHGAP33, PRKAG1, SYDE1, MIPEP, GDF10, CARMIL1, ELL3, PLAUR,
ZCWPW1, CEP131, FABP6, KCNMB1, SMG7, TMEM129, STXBP5, PLD3, NCR3, NFAM1, BUB1B, AKR1B1, POLE2, KCTD15, ASF1B, LGALS9C, STING1, FHL2, TELO2, KIF22, ZBTB35, SPNS2, NNAT, TLNRD1, KRT16,
IL1R2, RECQL4, CLDN7, LARGE2, SLC23A3, BLOC1S3, GNA12, USB1, LRWD1, RHBDL1, MAP1S, TTK, CENPA, SEMA6B, P3H4, WRAP73, CLSPN, EFEMP1, NFKBID, SLC2A14, MRC2, CACNB1, CYB561D1, CLDN6, AVIL,
SAMD1, COL1A1, CENPT, DLK1, HBB, CCNA2, MFAP4, ALDH3B1, RTN1, CCL4L1, RSPH9, HBD, ANXA8L1, HP, NT5DC2, ZRANB3, TGFB1I1, FAM13A, ELN, ALOX5AP, CCL4, CCL3L3, BUD31, DND1, FANCE,
LRRN2, SOX4, RAB3IL1, CDC6, PALD1, GTSE1, OIP5, ARID3A, FAM209B, DDX11L8, COL16A1, GCOM1, SAP130, TONSL, TTLL1, FOLR2, SLC26A6, KIF20A, CLEC10A, SLC47A1, HID1, LPCAT1, CCDC106, MIS18A, HSPB2,
HMMR, SELP, PI4K2A, CAP1, LIMD2, ADAM19, HJURP, CRABP2, CDCA8, PLD4, TEDC1, SLC1A5, SLC16A3, FOLR3, MMP19, INCENP, NPDC1, RNASEH2A, IGFBP5, HLA-DQB2, AURKB, FHL1, B9D2, UBE2C, FLNA,
TSSC4, DACT3, BRCA1, CPXM1, P3H3, CCL3, ZNF367, PKN3, DRC1, H2AC7, TAGLN, AK1, SRM, FARP2, FANCF, KRT80, CLDN16, TPST2, ABHD8, TNF, MYG1, SKA1, TAMALIN, MZB1, ARMC6,
DYRK3, CENPV, TCAF2C, CD93, NCAPD3, LTBP3, ABHD11, GPRC5B, PLA2G15, RAB6B, RPP38, PSD, CENPH, ISLR, NCAPH, TSPAN11, TAGLN3, IL18BP, POLR2M, RNF122, GDPD3, SRPX, MYL9, CBLC, INHBA,
NCF1B, CD86, GPX3, LRRC24, ZNF219, CHAF1B, RELL1, HTRA3, H2AZ2, NOL3, WFDC1, ZNF668, CCNF, CCER2, ADORA2B, FBXO5, WDR54, PTRH1, KIF4B, ZBED4, TICAM1, DYNC1LI2, JMJD7, DIAPH3, KAZALD1,
TREX2, DYNC2I2, CAMK1, NPR1, IER5, LAT, CBR3, SCARA3, LMOD1, PLA2G6, TGFB1, SERPINH1, MANF, NCF1C, RELB, PGP, TPPP3, SCUBE2, STMN1, MARCKS, SMAGP, CDC20, NCAPG, NEIL3, ERICH4,
CHST14, BCL6, DIPK1C, SLC43A3, PXDN, KIFC2, VSTM5, NEK2, GINS1, RASL11A, ST6GALNAC4, XKR8, ARL15, CD247, PHLDA1, CENPP, RHOD, NHLRC1, LARGE1, FAAP100, POP4, RRM2, CITED4, CD84, FANCD2,
MAP3K10, MAFF, BRAT1, IQCJ-SCHIP1, ZFP64, NUP62, CKS2, RASL12

Set: PMC4382932-13071 2015 715 MOESM2 ESM.xlsx-S2 Up-Regulated genes-Unnamed 1
Study: PMC4382932
